# embryonic/larval A1-7 intrasegmental apodeme 1

Organism: Drosophila melanogaster
Source: Alliance of Genome Resources curated wild-type expression

Anterior-most of the two intrasegmental apodemes located in each embryonic/larval segment A1-7. It is the site of insertion of A1-7 ventral acute muscles 1 and 2 (also known as vs3 and vs2 respectively).

Genes expressed here (1):
- betaTub56D (beta-Tubulin at 56D): (embryonic stage 15, in situ reporter) PMID:8408299; (embryonic stage 16, in situ reporter) PMID:8408299; 1 more

Further genes annotated to more specific terms (1):
alien

Identifier: FBbt:00001021
Synonyms: anterior intrasegmental apodeme of abdominal segment; ina1
Parent terms: is a larval abdominal apodeme; is a embryonic/larval intrasegmental apodeme; part of larval abdominal segment A1-7
Child terms with annotated genes: embryonic/larval abdominal 1 intrasegmental apodeme 1 (1); embryonic/larval abdominal 7 intrasegmental apodeme 1 (1)
